Transcription factor: Hoxd13 (homeobox D13)
Species: Mus musculus
Database: TFLink, small- and large-scale evidence

Targets (709):
Ube2s Nabp2 Ahsa2 Krt39 Foxo6 Fmo6 Rps27a Atp6v0d1 Pde4d Cdca3 Lsm14b Fzd2 Prrx1 Gm21992 Fgd4 Gtpbp2 Gpr3 Hnrnph1 Itpripl2 Lmo7 Gdf11 Cnot12 Senp2 Zfp945 Slc1a4
Rpl18a Hoxd13 5730596B20Rik Vamp1 Rab18 Gtf2b Tnrc6a Atp6v1e2 Tmem245 Rab5b Tnc Lcn6 Ccdc30 Ift27 Gcnt2 Ap2m1 Stard3 Usp10 Hspb8 Tenm4 Pcm1 Gja1 H3c2 Runx2 Mmp17
Arid4a Ephb4 Mia2 Wdr95 Eif4h Bsdc1 Lmna Rnf26 Trappc13 Akt1s1 Cyb561a3 Krt35 Slc35a2 Pnrc1 Ambra1 Dhrs3 Irgq Evx2 Hoxa10 Ctdspl2 F8a Rbm15 Arhgef17 Tm9sf4 Ktn1
Calm1 Mcl1 Aco2 Gm10644 Hal Urm1 Skida1 Vps36 Exoc4 Hoxa11 Epb41 Ndrg1 Zfp260 Kmt5c Gid4 Recql4 Gtpbp8 Rbm4 Rpl32 Zfp62 Tent5b Cxxc4 Pdlim3 Tpra1 Riiad1
Ahcyl2 Rbm25 Hoxa9 Cacfd1 Ramp2 Tsku Dclre1a Lsm5 Nvl Ccng2 Rgmb Rbm5 Abca8b Lta4h Ptpa Rtraf Lins1 Dop1b Hexim1 Klf7 Slc30a7 Fos Orc1 Efnb2 Spsb4
Atg9b Brf2 Tcta Rab11fip1 Junb Tdrkh Ppard Cacnb2 Rrm2 Atp5me Eloc Sdcbp Kpna6 Ralgps2 Fam185a Mta2 Serhl Rbfox3 Dysf Pcx Timm13 Lmo2 Dpcd Etv5 Nrxn1
Rpl23a Usp39 Ankrd10 Rhd Gpx7 Stard10 Cic Pspc1 Aph1a Sash1 Cdkl3 Atxn7l1 Smarcal1 Tcerg1 Uggt1 E030025P04Rik Tgif1 Pbk Gsk3b Ctdspl Nudt1 Tbx2 Nhlrc3 Pgam1 Cobll1
Pdgfra Calm2 Vps45 Ccdc85c Hoxb6 Hypk Slc4a2 Hoxd9 Fry Nono Trim41 Gng8 Rhobtb1 Tbcd Lrrc14 Lats2 Cttnbp2 Arrdc4 Mmp9 Eapp Usp5 Nckap5 Csf1 Sema6d Csnk1g1
Rab3a Serinc5 Rnf122 Meis2 Zmynd12 Abhd10 Fam240b Nfkbia Sdk1 Slc15a4 Naa50 Aldh1l1 Rab11b Osbpl1a Maco1 Rit2 Kctd18 Calm3 Ftl1 Pcnx1 Phc2 Ass1 Unc13a Ncoa4 Gm28308
Dusp5 Ldlrap1 Khdrbs1 2810408A11Rik Pick1 Ephb3 Nkx1-2 Ncor2 Rgs4 Triobp Mfsd6 Inpp4b Tprkb Serinc4 Pfn1 Gins1 Scara5 Rpl41 Hoxa7 Kmt5a Lrrtm4 Plk1 Tbx18 Gk5 Med13l
Miip N4bp2l2 Lmo1 Defb11 Poll Flrt2 Dppa1 Ccz1 Dlgap5 Adgrl1 Tmco6 Arid1b Sema3a Wnt5a Mrtfa Tcp11l2 Srsf7 Alg9 Rassf9 Dock3 Plekhm3 Mcub Jazf1 Rnf4 Zfp354b
Sp1 Fzd10 Nbea Krt32 Foxp1 Fbxo32 Itga6 Snx1 Cdh2 Snrpb Ano7 Trim24 Vgf Abca1 Zfp944 Tex14 Nav2 Rhoa Ypel1 Msx2 Larp1 Tpd52 Zfp1 Sec22a Gsto1
Tti2 Hes1 Fbxo47 Igbp1 Rps17 Fam90a1b Pik3r3 Gatad2b Sack1d Mef2c Chchd3 Ctdsp2 Hand2 Ticrr Fut10 Cdk12 Lrr1 Plekha3 Hoxa3 Lrrc17 Rbm14 Tbc1d17 Pcdh18 Pla2g4a Vasp
Gpn3 Psd3 Trip4 Yars1 Ccdc174 Etv6 Cenpm Wsb2 Vcp Ppat Farsb Hsph1 Wasf2 Gnas Tnrc18 Kazn Mpp2 Dusp4 Pierce2 Thra Aicda Rbpms Mad1l1 Gcat Mindy4
Daw1 Csrp2 Dnaaf3 Hadh Dennd1b Shisa7 Lmcd1 Asns Map2k6 Abhd4 Hmgn2 Iqschfp Zfp423 Dhx35 Cdc25a Ufsp1 Slc25a25 Alkbh1 Ppm1k Slirp Sdk2 Erg H2ax Inppl1 Zfp28
Phf21b Nsun4 Ranbp9 Col9a1 Schip1 Kdm5c Ppp1r13l Reep3 Cnpy4 S100pbp U2af2 Nck2 Sting1 Irs2 Cdca7 Tulp3 Slit3 Ptk2 Tenm3 Tmem138 Ccpg1 Kif9 Anapc15 Eps15l1 Xab2
Dtnb Sema3c Ttpa Taf11 Ctdp1 Nfatc2 Igf2r Gpatch11 Fgf7 Casp4 Trappc5 Atoh1 Emx2 Ier3ip1 Atg10 Zbtb10 Bach2 P4ha2 Maml3 Gtf2h4 Cep131 Nhsl1 Gmfb Zfp36l1 Atp6v1a
Zkscan5 Arhgap26 Wdr59 Axin2 Ttc39d Rnd3 Ddb2 Nat8f1 Gpr19 Etv4 Utp3 Farp2 Cltc Tufm Efcab11 H1f3 Prtg Wfikkn2 Jmjd1c Drosha Phf5a Sox11 Plxdc2 Tanc1 Elp6
Katna1 Jmjd8 Hoxc6 Pigp Tdp1 Cecr2 Aurkaip1 Pet100 Chchd2l2 Has2 Hoxd3 Tbl2 Pde9a Ergic1 Fam216a Mdga1 Klhl18 Akap11 Mafa Thsd4 Ostc Pik3ip1 Atg4d Pdlim4 Arhgap11a
H2bc9 Cited1 Mcm3 Gjc1 Plekhg2 Atl2 Cars1 Cdc6 Rcc2 Atpaf2 Prg2 Cpa2 Dad1 Gm49486 Btbd7 Sox6 Psma8 Abhd18 Ctnnb1 Per1 Ccdc192 Chac2 Mknk1 Tspan18 Proser1
Hddc3 Ganab Klhl14 Sox4 Ulk4 Caps2 Mrpl15 Ppm1h Klhl21 Qdpr Ido2 Cuedc1 Asf1b Gm12689 Bmp4 Iqcj Sdc1 Cyth1 Igf2bp3 Tomm7 Ptch1 Wdr6 Prdm11 Grhl2 C8g
Rpf2 Rbm19 Tspan9 Slc1a2 Cacna2d1 Nuak2 Ccnd2 Ash2l Hydin Nanp Nup93 Zfp64 Tssc4 Cnot3 Evi5l Per2 Phb1 Cfap44 Rasgef1b Cracd Elovl6 Mtmr10 Laptm4b Pdgfa Hoxb8
Gm4861 Heatr5b Wdfy2 Nadk2 Tut1 Irf8 Gabpb2 Sec16b Stam Hexim2 Akt2 Prepl Ssbp2 Abhd17a H4c1 Adamts10 Smad6 Plpp3 Bcl10 Arhgap28 Cryzl1 Ppp6r3 Slc25a17 Srf Sertad2
Vax2 Taf6 Rpl3 Bahcc1 Mid1ip1 Zfand3 Cxcl10 Dnajb5 Cdc42ep4 Galr3 Endou Etv1 Zfhx4 Fscn1 Chaf1a Cnih4 Smad3 Bckdk Faap24 Hdac5 Myo1h Wbp1 Reln Sirt7 Rnf187
Fryl Itgb5 Clhc1 Ppcs Nfxl1 Gss Srrm1 Septin11 Mycn Cpsf4l Yipf5 Taf5 Hmmr Fgf9 Smpd5 Fv1 Inava Zfp512b Itsn1 Hyi H2az2 Ralgapa2 Larp7 En2 Tlx3
Csnk1a1 Svopl Krt87 Spry4 Galnt5 Acp6 Kat6b Qars1 Selenop Fbxw5 Arsg Phip Srpk2 Hoxa1 Tbx5 Ssbp3 Akirin2 Ogt S1pr1 Pik3ca Ak1 Bmpr1b Ninl Mageb3 Nudcd2
Ice2 Spag9 Kank1 Asb7 Phyhipl Etfb Ppp5c Zmiz1 Nid2 G430095P16Rik Dusp6 Serpinb13 Med13 Trim23 Amdhd2 Mgme1 Hoxd4 Neurl4 Casp8ap2 Camkmt Twist1 Vrk1 Crebzf Uts2b Dhx33
Kdm5b Tbc1d10b Zfp438 Zbtb5 Shb Pde4b Prpf38a Kdm3a Lasp1 Casz1 Meox1 Homer3 Msrb3 Ilf2 Nfkb1 Ranbp6 Apc2 Abcb7 Cdc40 Polr1g Snap25 Cep89 Slc16a6 Wdr18 Pbx3
Tspyl3 Wasf1 Pcsk5 Crebl2 Ccdc61 Sorbs2 Apoo Ssbp1 Zfp36
